Organism: Drosophila melanogaster
Source: Gene Ontology annotations
Aspect: molecular function
Evidence codes: ISS sequence or structural similarity

Genes annotated directly (1):
- PIG-M (Phosphatidylinositol glycan anchor biosynthesis class M): enables, ISS

GO term: dol-P-Man:GlcN-acyl-PI alpha-1,4-mannosyltransferase activity
Catalysis of the reaction: a 2-acyl-6-alpha-D-glucosaminyl-1-(1-radyl,2-acyl-sn-glycero-3-phospho)-1D-myo-inositol + a di-trans,poly-cis-dolichyl beta-D-mannosyl phosphate = a 2-acyl-6-(alpha-D-mannosyl-(1->4)-alpha-D-glucosaminyl)-1-(1-radyl,2-acyl-sn-glycero-3-phospho)-1D-myo-inositol + a di-trans,poly-cis-dolichyl phosphate + H+.
Identifier: GO:0180041
Synonyms: glycosylphosphatidylinositol-mannosyltransferase I activity; GPI-MT-I activity
Parent terms: is a GPI mannosyltransferase activity; is a alpha-1,4-mannosyltransferase activity
